Organism: Homo sapiens
Source: CellMarker 2.0
Tissue: Embryo
Condition: normal

Marker genes (5):
- GATA6 (GATA binding protein 6): experiment (PMID 33731924)
- GATA4 (GATA binding protein 4): experiment (PMID 33731924)
- SOX17 (SRY-box transcription factor 17): experiment (PMID 33731924)
- FOXA2 (forkhead box A2): experiment (PMID 33731924)
- COL4A1 (collagen type IV alpha 1 chain): experiment (PMID 33731924)

Cell type: Hypoblast cell, Embryo
Papers: Blastocyst-like structures generated from human pluripotent stem cells. Nature 2021 (PMID 33731924)
